Organism: Homo sapiens
Source: miEAA, NPInter mature

microRNAs (182):
hsa-miR-802, hsa-miR-548u, hsa-miR-194-5p, hsa-miR-132-3p, hsa-miR-520c-3p, hsa-miR-141-3p, hsa-miR-3136-5p, hsa-miR-382-5p, hsa-miR-216a-3p, hsa-miR-665, hsa-miR-101-3p, hsa-miR-520d-5p, hsa-miR-323b-3p, hsa-miR-892c-3p, hsa-miR-449b-3p, hsa-miR-513a-3p, hsa-miR-299-3p, hsa-miR-187-3p, hsa-miR-548n, hsa-miR-589-3p, hsa-miR-497-3p, hsa-miR-181b-3p, hsa-miR-3187-3p, hsa-miR-4252, hsa-miR-103a-2-5p,
hsa-miR-1276, hsa-miR-223-3p, hsa-miR-323a-3p, hsa-miR-34a-3p, hsa-miR-4307, hsa-miR-340-5p, hsa-miR-199b-3p, hsa-miR-892b, hsa-miR-519d-3p, hsa-miR-106b-3p, hsa-miR-936, hsa-miR-193b-3p, hsa-miR-514b-3p, hsa-miR-576-3p, hsa-miR-9-3p, hsa-miR-520b-3p, hsa-miR-3179, hsa-miR-3529-5p, hsa-miR-20b-3p, hsa-miR-514a-3p, hsa-miR-107, hsa-miR-199a-5p, hsa-miR-3153, hsa-miR-17-3p, hsa-miR-526b-3p,
hsa-miR-22-3p, hsa-miR-1306-3p, hsa-miR-509-3p, hsa-miR-3145-3p, hsa-miR-3681-3p, hsa-miR-455-3p, hsa-miR-23c, hsa-miR-371a-3p, hsa-miR-144-3p, hsa-miR-3118, hsa-miR-543, hsa-miR-588, hsa-miR-670-5p, hsa-miR-4298, hsa-miR-545-3p, hsa-miR-940, hsa-miR-629-3p, hsa-miR-4262, hsa-miR-1910-5p, hsa-miR-155-3p, hsa-miR-302a-3p, hsa-miR-34c-3p, hsa-miR-222-3p, hsa-miR-30d-3p, hsa-miR-3129-5p,
hsa-miR-4328, hsa-miR-548b-3p, hsa-miR-7-2-3p, hsa-miR-486-3p, hsa-miR-770-5p, hsa-miR-567, hsa-miR-1972, hsa-miR-28-3p, hsa-miR-149-3p, hsa-miR-495-3p, hsa-miR-5195-3p, hsa-miR-520a-5p, hsa-miR-449a, hsa-miR-3202, hsa-miR-3150a-3p, hsa-miR-3121-3p, hsa-miR-20a-3p, hsa-miR-4277, hsa-miR-6893-3p, hsa-miR-577, hsa-miR-708-3p, hsa-miR-877-3p, hsa-miR-1284, hsa-miR-1224-3p, hsa-miR-3173-3p,
hsa-miR-3126-3p, hsa-miR-1278, hsa-miR-450b-3p, hsa-miR-4644, hsa-miR-6835-3p, hsa-miR-622, hsa-miR-199b-5p, hsa-miR-425-3p, hsa-miR-671-3p, hsa-miR-4291, hsa-miR-520h, hsa-miR-3184-3p, hsa-miR-200a-3p, hsa-miR-3130-3p, hsa-miR-372-3p, hsa-miR-1261, hsa-miR-548t-5p, hsa-miR-3163, hsa-miR-7-1-3p, hsa-miR-562, hsa-miR-145-3p, hsa-miR-302d-3p, hsa-miR-199a-3p, hsa-miR-520e-3p, hsa-miR-505-3p,
hsa-miR-4266, hsa-miR-373-3p, hsa-miR-3148, hsa-miR-302e, hsa-miR-30a-3p, hsa-miR-93-3p, hsa-miR-548c-3p, hsa-miR-3065-3p, hsa-miR-409-5p, hsa-miR-27a-3p, hsa-miR-212-5p, hsa-miR-338-3p, hsa-miR-769-3p, hsa-miR-4263, hsa-miR-335-3p, hsa-miR-4323, hsa-miR-600, hsa-miR-575, hsa-miR-500b-5p, hsa-miR-423-5p, hsa-miR-302b-3p, hsa-miR-520g-3p, hsa-miR-1302, hsa-miR-548s, hsa-miR-24-2-5p,
hsa-miR-744-3p, hsa-miR-30e-3p, hsa-miR-21-3p, hsa-miR-3139, hsa-miR-1231, hsa-miR-3175, hsa-miR-106a-3p, hsa-miR-200b-3p, hsa-miR-411-3p, hsa-miR-193a-3p, hsa-miR-548v, hsa-miR-5688, hsa-miR-668-3p, hsa-miR-379-3p, hsa-miR-513b-5p, hsa-miR-221-3p, hsa-miR-4310, hsa-miR-542-3p, hsa-miR-410-3p, hsa-miR-3201, hsa-miR-296-3p, hsa-miR-34c-5p, hsa-miR-362-5p, hsa-miR-27b-3p, hsa-miR-493-5p,
hsa-miR-3122, hsa-miR-370-3p, hsa-miR-421, hsa-miR-3120-3p, hsa-miR-9-5p, hsa-miR-196a-3p, hsa-miR-583

microRNA set: STMN1
